ZBTB7B
Homo sapiens, Enrichr library Transcription Factor PPIs

Set type: proteins that physically interact with the named protein or belong to its complex

Genes (18):
- RELA (RELA proto-oncogene, NF-kB subunit)
- KPNA2 (karyopherin subunit alpha 2)
- TMPO (thymopoietin)
- TFAP4 (transcription factor AP-4)
- ZNF277 (zinc finger protein 277)
- HDAC5 (histone deacetylase 5)
- MYBBP1A (MYB binding protein 1a)
- HSPH1 (heat shock protein family H (Hsp110) member 1)
- HDAC10 (histone deacetylase 10)
- HDAC4 (histone deacetylase 4)
- HDAC3 (histone deacetylase 3)
- SP1 (Sp1 transcription factor)
- SP3 (Sp3 transcription factor)
- UBC (ubiquitin C)
- PRPF8 (pre-mRNA processing factor 8)
- EP300 (EP300 lysine acetyltransferase)
- ZBTB7A (zinc finger and BTB domain containing 7A)
- GRAP2 (GRB2 related adaptor protein 2)
